Gene list: Nodular melanoma
Species: Homo sapiens
Database: Enrichr library DisGeNET
Set type: genes associated with a disease
Resource: https://www.disgenet.org

Genes (14):
APAF1, BRAF, CA9, CD44, CDKN2A, CXCL8, HIF1A, MDM2, MYC, MYH2, NLRP1, NRAS, SPP1, ZNF668
